PMC3991658-pone.0095481.s004.docx-0-UP-REGULATED GENES N 450 2
Homo sapiens, Enrichr library Rummagene signatures

Study: PMC3991658
Set type: gene sets mined from supplementary tables of open-access papers
Resource: https://rummagene.com/

Labelled up (47):
MAPK6, CDC6, CEP76, KIF15, KIF18A, NUP210L, POLE, AURKB, PLK4, ORC6, GMNN, TIAM2, FOXM1, MAD2L1, MCM3, UCHL1, SPC25, PSMC3IP, DIAPH3, ESCO2, BRCA2, KIFC1, ENO3, ECT2, MCM6,
TOP2A, PLK1, CCNE1, MCM5, RHOH, VRK1, NDC80, KNL1, TK1, PBK, NSD2, ANLN, P2RX3, KIF2C, CENPH, MTHFD2, POLA2, HMGB3, MCM10, NEK2, MMD, CDCA2
